# placenta development

Organism: Homo sapiens
Source: Harmonizome dataset GO Biological Process Annotations 2025
Set type: biological process
Association: gene-biological process associations from curated gene annotations
Measurement: association by literature curation

The process whose specific outcome is the progression of the placenta over time, from its formation to the mature structure. The placenta is an organ of metabolic interchange between fetus and mother, partly of embryonic origin and partly of maternal origin. (Gene Ontology, GO_0001890)

Genes (24):
ADAM19, ANG, APELA, ASCL2, CITED1, CUL7, E2F7, E2F8, ESRRB, FBN2, IGF2, ITGB8, LEP, NODAL, PDGFB, PHLDA2, PKD1, PLAC1, PPARG, PRKD2, PTK2, SOD1, TEX19, TFEB

Link: http://amigo.geneontology.org/amigo/term/GO:0001890
